# chitin binding (GO:0008061)

Organism: Homo sapiens
Source: miEAA, GO Annotations indirect mature

microRNAs (49):
- hsa-miR-134-5p
- hsa-miR-181d-3p
- hsa-miR-1908-5p
- hsa-miR-1915-3p
- hsa-miR-3118
- hsa-miR-3144-5p
- hsa-miR-3164
- hsa-miR-3170
- hsa-miR-3191-3p
- hsa-miR-335-5p
- hsa-miR-412-3p
- hsa-miR-4259
- hsa-miR-4270
- hsa-miR-4285
- hsa-miR-4300
- hsa-miR-4433a-3p
- hsa-miR-4441
- hsa-miR-4514
- hsa-miR-4652-5p
- hsa-miR-4692
- hsa-miR-4722-5p
- hsa-miR-491-5p
- hsa-miR-5572
- hsa-miR-5591-5p
- hsa-miR-571
- hsa-miR-6075
- hsa-miR-615-5p
- hsa-miR-617
- hsa-miR-6505-3p
- hsa-miR-6717-5p
- hsa-miR-6726-5p
- hsa-miR-6737-5p
- hsa-miR-6754-3p
- hsa-miR-6754-5p
- hsa-miR-6764-5p
- hsa-miR-6770-5p
- hsa-miR-6808-5p
- hsa-miR-6810-5p
- hsa-miR-6812-5p
- hsa-miR-6819-5p
- hsa-miR-6820-3p
- hsa-miR-6855-5p
- hsa-miR-6893-5p
- hsa-miR-7113-5p
- hsa-miR-7704
- hsa-miR-920
- hsa-miR-92a-2-5p
- hsa-miR-92b-5p
- hsa-miR-940
